Organism: Homo sapiens
Source: DisGeNET, curated associations
Class: Neoplastic Process

Associated genes (30):
- PALB2 (partner and localizer of BRCA2): score 0.70; CLINGEN, GENOMICS_ENGLAND, ORPHANET; 10 papers
- XRCC2 (X-ray repair cross complementing 2): score 0.53; CLINGEN, ORPHANET; 4 papers
- RAD51D (RAD51 paralog D): score 0.51; CLINGEN, GENOMICS_ENGLAND; 8 papers
- ATM (ATM serine/threonine kinase): score 0.40; CLINGEN; 5 papers
- BRCA1 (BRCA1 DNA repair associated): score 0.40; ORPHANET; 3 papers
- BRCA2 (BRCA2 DNA repair associated): score 0.40; ORPHANET; 3 papers
- CHEK2 (checkpoint kinase 2): score 0.40; CLINGEN; 9 papers
- BARD1 (BRCA1 associated RING domain 1): score 0.35; CLINGEN; 11 papers
- NBN (nibrin): score 0.34; CLINGEN; 4 papers
- RAD50 (RAD50 double strand break repair protein): score 0.34; CLINGEN; 4 papers
- SLX4 (SLX4 structure-specific endonuclease subunit): score 0.33; CLINGEN; 8 papers
- CHEK1 (checkpoint kinase 1): score 0.32; CLINGEN; 0 papers
- MLH1 (mutL homolog 1): score 0.32; CLINGEN; 6 papers
- MRE11 (MRE11 double strand break repair nuclease): score 0.32; CLINGEN; 5 papers
- MUTYH (mutY DNA glycosylase): score 0.32; CLINGEN; 0 papers
- RAD51C (RAD51 paralog C): score 0.32; CLINGEN; 7 papers
- RECQL (RecQ like helicase): score 0.32; CLINGEN; 5 papers
- CDH1 (cadherin 1): score 0.31; CLINGEN; 12 papers
- MSH6 (mutS homolog 6): score 0.31; CLINGEN; 4 papers
- MSH2 (mutS homolog 2): score 0.31; CLINGEN; 2 papers
- PPM1D (protein phosphatase, Mg2+/Mn2+ dependent 1D): score 0.31; ORPHANET; 0 papers
- MCPH1 (microcephalin 1): score 0.31; CLINGEN; 7 papers
- EPCAM (epithelial cell adhesion molecule): score 0.30; CLINGEN; 0 papers
- SLC67A1 (solute carrier family 67 member 1): score 0.30; ORPHANET; 0 papers
- PIK3CA (phosphatidylinositol-4,5-bisphosphate 3-kinase catalytic subunit alpha): score 0.30; CLINGEN; 0 papers
- PMS2 (PMS1 homolog 2, mismatch repair system component): score 0.30; CLINGEN; 4 papers
- RAD54L (RAD54 like): score 0.30; ORPHANET; 0 papers
- RINT1 (RAD50 interactor 1): score 0.30; CLINGEN; 5 papers
- GEN1 (GEN1 structure-specific endonuclease): score 0.30; CLINGEN; 6 papers
- KLLN (killin, p53 regulated DNA replication inhibitor): score 0.30; ORPHANET; 1 papers

Disease: Breast Cancer, Familial
UMLS: C0346153
